cobalamin binding (GO:0031419)
Mus musculus, miEAA, GO Annotations indirect mature

microRNAs (9):
mmu-miR-122-5p, mmu-miR-105, mmu-miR-703, mmu-miR-342-3p, mmu-miR-291b-3p, mmu-miR-377-3p, mmu-miR-764-5p, mmu-miR-124-3p, mmu-miR-3971
